# PMC3348545-NIHMS263168-supplement-3.pdf-295-SOX5 SOX5

Organism: Homo sapiens
Source: Enrichr library Rummagene transcription factors
Set type: gene sets mined from supplementary tables of open-access papers
Resource: https://rummagene.com/

Genes (43):
SINHCAF, AMN1, KLHL42, INTS13, RASSF8, FGD4, TMTC1, ETFRF1, ALG10B, BICD1, LMNTD1, ITPR2, DNM1L, IRAG2, PPFIBP1, CCDC91, DDX12P, BHLHE41, SYT10, BCAT1, DDX11L8, MRPS35, MED21, STK38L, DNAI7,
BMAL2, SSPN, CPNE8, KRAS, FGFR1OP2, REP15, ALG10, DDX11, TM7SF3, IPO8, RESF1, CAPRIN2, TSPAN11, FAR2, YARS2, ERGIC2, PKP2, PTHLH

Study: PMC3348545
